Organism: Homo sapiens
Source: Harmonizome dataset PFOCR Pathway Figure Associations 2023
Set type: pathway

Genes (7):
- FOXC2 (forkhead box C2)
- EPHB4 (EPH receptor B4)
- SOX18 (SRY-box transcription factor 18)
- SOX7 (SRY-box transcription factor 7)
- NRP2 (neuropilin 2)
- HEY2 (hes related family bHLH transcription factor with YRPW motif 2)
- HEYL (hes related family bHLH transcription factor with YRPW motif like)

Gene list: PMC3134408__F1
Proposed molecular pathways in arterial, venous and lymphatic specification in a developing embryo (Pathway Figure Optical Character Recognition, )
Study: PMC3134408
Link: https://pfocr.wikipathways.org/figures/PMC3134408__F1.html
